# Coronary artery fistula

Organism: Homo sapiens
Source: Human Phenotype Ontology gene annotations

A congenital malformation with abnormal connection between one of the coronary arteries and a heart chamber or another blood vessel.

Genes with this phenotype in their diseases (3):
- EHMT1 (euchromatic histone lysine methyltransferase 1): Kleefstra syndrome 1 (OMIM:610253, 1/117)
- PPFIBP1 (PPFIB scaffold protein 1): neurodevelopmental disorder with seizures, microcephaly, and brain abnormalities (OMIM:620024, 1/16)
- SGSM3 (small G protein signaling modulator 3): autosomal recessive intellectual developmental disorder 84 (OMIM:620401, 1/1)

Further genes annotated to more specific terms (1):
ANAPC7

Identifier: HP:0011641
Synonyms: Coronary fistula
Parent terms: is a Abnormal coronary artery course
Child terms with annotated genes: Coronary-pulmonary artery fistula (1)
